# MHC class Ib receptor activity

Organism: Homo sapiens
Source: Gene Ontology annotations
Aspect: molecular function
Evidence codes: IBA biological aspect of ancestor; IDA direct assay; IEA electronic annotation; NAS non-traceable author statement

Combining with an MHC class Ib protein complex and transmitting the signal from one side of the membrane to the other to initiate a change in cell activity. Class Ib here refers to non-classical class I molecules, such as those of the CD1 or HLA-E gene families.

Genes annotated directly (6):
- KLRK1 (killer cell lectin like receptor K1): enables, IEA
- CD160 (CD160 molecule): enables, IDA PMID:16809620
- KLRC2 (killer cell lectin like receptor C2): enables, IEA
- KLRC1 (killer cell lectin like receptor C1): enables, IEA
- KIR2DL4 (killer cell immunoglobulin like receptor, two Ig domains and long cytoplasmic tail 4): enables, IDA PMID:10190900; IBA
- LILRB1 (leukocyte immunoglobulin like receptor B1): enables, IDA PMID:24453251

Complexes and other annotated entities (7):
- Alpha-beta T cell receptor complex, TRBC1 variant: enables, NAS PMID:29789755
- Alpha-beta T cell receptor complex, TRBC2 variant: enables, NAS PMID:29789755
- CD94-NKG2A natural killer receptor complex: enables, NAS PMID:18448674
- CD94-NKG2C natural killer receptor complex: enables, NAS PMID:18448674
- CD94-NKG2E natural killer receptor complex: enables, NAS PMID:18448674
- Gamma-delta T cell receptor complex, TRGC1 variant: enables, NAS PMID:30976362
- Gamma-delta T cell receptor complex, TRGC2 variant: enables, NAS PMID:30976362

Further genes annotated to more specific terms (3):
KLRC3, KLRC4, KLRD1

Identifier: GO:0032394
Parent terms: is a transmembrane signaling receptor activity; is a immune receptor activity
Child terms with annotated genes: inhibitory MHC class Ib receptor activity (2); activating MHC class Ib receptor activity (3)
